Organism: Drosophila melanogaster
Source: FlyBase phenotype annotations (phenotypic class, or the anatomical structure affected)
Further genes annotated only to more specific terms: 1636

Genes whose perturbation gives this phenotype (1):
- nec (necrotic): nec<unspecified> PMID:10489372

Phenotype: adult integumentary system
Integumentary system of the adult.
Identifier: FBbt:00005396
Synonyms: adult integument
Parent terms: is a integumentary system; part of adult
Child terms with annotated genes: adult apodeme (4); suture (3); adult external head (337); occipital foramen (1); adult external thorax (1451); adult external abdomen (162); oviprovector (9); adult cuticle (81); adult epidermis (8); segmental subdivision of adult integument (315)
